Organism: Homo sapiens
Source: ChEA3 tissue library, ovary
Content: genes co-expressed with the factor in samples of this tissue

Co-expressed genes (300):
FOXD4 LRRC4B FOXP4 TMEM132E ARX NRXN2 ALX4 PCDH8 VASN ROR2 C1QL4 TRIL LRRTM1 MAG MAFIP CCDC78 GRK1 FOXD4L1 MXRA5Y CMTM5 RBMXL3 GPRC5B FLRT1 SLIT1 ZNF282
RP11-697E2.12 AL034550.1 TSC2 DNAAF5 KCNC1 SEMA3G NOTCH3 RAX2 RP13-395E19.2 CD248 ARMC5 TELO2 VWFP1 GPR20 RP11-496I2.7 TNRC18 KRABD3 NAA60 CHTF18 INTS1 PCDHA1 ZNF703 MAPK8IP3 C1QTNF4 CENPVL3
CASKIN1 RTN4R DVL3 ATP2B3 ADRA1D KCNH2 ZBTB12 SSPOP PCDHA2 RPL5P7 RHBDL1 WDR6 GLIS2 ISYNA1 ALK CCDC71 E4F1 TPBGL CSPG4P10 SPSB3 RP11-49P4.7 GLI2 ZNF648 ZNF212 KCNG3
RP11-335E8.1 WDR24 HOXD11 AP000344.4 RP11-736N17.11 PKD1P1 GDF5 MAMLD1 TTYH3 PDK2 PAX2 ZNF425 PRRT4 HS6ST1P1 MATN4 PDZD4 KCP PHC1P1 CTNNA2 VAX2 RP11-1212A22.1 ZNF598 NTN3 ST8SIA2 FOXO3B
DTX1 RP11-460E7.8 DPYSL4 NR5A1 PCDHB18P ARHGEF17 SCARF2 GARS1P1 AC009517.2 ADAMTS10 USH1G SLC18A3 SLC7A8 AC005336.5 PYY PDIA4 NHLRC4 TCF7L1 AC009336.19 ESPNL LRPAP1 TSSK2 SLC60A1 LLGL1 PPY2P
MEX3A WDR86 TCEA2 PRKAR1B PTPRS CHRNA1 RCOR2 EBLN1 IRF2BPL KCND3 LDB1 MED12 GOLGA2P8 FAM181A ZNF618 FAM171A2 GPSM1 B4GALNT4 PKD1P6 TMEM121B RAB11B MAGEL2 ZNF205 DNASE1L2 RAB40C
TECPR2 RPTOR AC112497.1 SOX21 FUS FGF17 SCN5A FGFR1 H3C6 GPR45 MLST8 SNHG33 BCAN BTBD17 ZBTB45P1 CYP26B1 WNT9A PTPN23 PFN3 AC012358.4 CRAMP1 SEPTIN5 TCF3 SV2B ARHGEF40
VWF TRAPPC5 PCDHA7 LHX1 GOLGA2P7 CHRNG PGAP3 CREBBP CRB2 DIO3 IGLL1 GPR162 SCAP CPXM1 AC007389.1 RUSF1 KCNF1 TBL2 PNMA8B GRM4 REPIN1 NTHL1 NALF2 MGRN1 SIX6
XAB2 AC079112.1 TBL3 ZIC4 H4C9 ADGRB2 PTCH1 BRAT1 ZNF467 OAF TMEM132A KEAP1 SEPHS1P4 GPR148 VPS37D RP13-13A3.1 CLIP3 GS1-111G14.1 RP4-800G7.2 CLCN7 ATP13A1 UNKL RP11-293B20.2 HCFC1 ELOA3P
FZD2 RP1-137F1.3 RNF157 DUSP9 BRI3P1 LA16C-306E5.2 RP11-795J1.2 CICP7 VN1R25P TTYH2 DUX4L33 METTL24 RP11-671M22.4 EHMT2 ASPNAT NELFB KIRREL3 KDM4B TBC1D24 LRIG1 CGB1 NACAD POLR2A FBN3 RP4-539M6.18
RP11-613H2.1 PTRH1 KCNJ12 TEDC2 ALKBH4 AC092162.2 PIGQ FBXL7 PCGF2 RP11-262H14.5 GTPBP6 OR7E31P GPR135 WDR90 CTB-14A14.1 H3C13 SPATA25 SAMD11 ONECUT2 RNF26 TLN2 RP11-69A21.2 NOTCH1 CENPVL1 RP11-141O19.1
GRIK5 SLC13A4 NPHP4 RP11-291O7.1 ZNF775 TGFB3 RP11-496I2.4 CDKN1C NEURL4 ENHO KCNA5 GAS1 NELL1 TSPAN32 HOXD13 NMRK2 PKDCC RPL36P18 PREX1 NISCH SIAH3 PKD1 CPNE6 ACVR1B CD276

Transcription factor: ZNF786 (zinc finger protein 786)
